# vulva cell fate specification variant WBPhenotype:0000220

Organism: Caenorhabditis elegans
Source: WormEnrichr library RNAi Phenotypes WormBase 2018
Set type: genes associated with a phenotype

Genes (12):
alg-1, apr-1, apx-1, ceh-20, cki-1, daf-2, dsl-1, efl-1, F31E3.2, hda-1, lag-2, lin-12
